Disease: bronchiectasis 1
Species: Xenopus laevis
Database: Alliance of Genome Resources disease annotations
Description: A bronchiectasis that has material basis in mutation in the gene encoding the beta subunit of the epithelial sodium channel on chromosome 16p12.
Identifier: DOID:0080526
Synonyms: BESC1; bronchiectasis with or without elevated sweat chloride 1
Parent terms: is a autosomal dominant disease; is a bronchiectasis
Evidence codes: IEA electronic annotation

Associated genes (4):
- cftr.L (cystic fibrosis transmembrane conductance regulator L homeolog): implicated via orthology, IEA based on CFTR (Hsa)
- scnn1b.S (sodium channel, non voltage gated 1 beta subunit S homeolog): implicated via orthology, IEA based on SCNN1B (Hsa)
- scnn1b.L (sodium channel, non voltage gated 1 beta subunit L homeolog): implicated via orthology, IEA based on SCNN1B (Hsa)
- cftr.S (cystic fibrosis transmembrane conductance regulator S homeolog): implicated via orthology, IEA based on CFTR (Hsa)
